Organism: Schizosaccharomyces pombe
Source: PomBase single-locus phenotype annotations

Genes whose perturbation gives this phenotype (7):
- fus1 (formin Fus1): fus1-N(1-730) (partial_amino_acid_deletion, Overexpression, microscopy) PMID:36202103; fus1-N(1-792) (partial_amino_acid_deletion, Overexpression, microscopy) PMID:36202103; fus1+ (wild_type, Overexpression, microscopy) PMID:36202103
- rgf1 (RhoGEF family guanine nucleotide exchange factor Rgf1): rgf1-deltaPH (partial_amino_acid_deletion, Knockdown, microscopy) PMID:24478458; rgf1-deltaCNH (partial_amino_acid_deletion, Not assayed or wild type, microscopy) PMID:24478458
- gef1 (RhoGEF for Cdc42 (Gef1)): gef1delta (deletion, microscopy) PMID:31591131; gef1delta (deletion, microscopy) PMID:39012625
- tea4 (tip elongation aberrant protein Tea4): tea4delta (deletion, microscopy) PMID:15809031; tea4delta (deletion, microscopy) PMID:15936270
- apl3 (AP-2 adaptor complex subunit Alp3): apl3delta (deletion, microscopy) PMID:26749213
- shk1 (PAK-like kinase Shk1): orb2-34 (unknown, Not assayed or wild type, microscopy) PMID:39012625
- tea1 (cell end marker Tea1): tea1delta-200 (partial_amino_acid_deletion, Not assayed or wild type, microscopy) PMID:15827087; tea1delta (deletion, microscopy) PMID:15827087

Phenotype: abnormally monopolar protein localization to cell tip
A cell phenotype observed in the vegetative growth phase of the life cycle in which a protein that is normally localized to both cell tips is instead found at only one tip.
Identifier: FYPO:0005503
Synonyms: abnormal monopolar protein localization to one cell end; abnormally monopolar protein localisation to cell tip; abnormally monopolar protein localization to cell end; abnormally monopolar protein localization to cell tip during vegetative growth
Parent terms: is a abnormal protein localization to cell tip during vegetative growth
